# negative regulation of neural precursor cell proliferation

Organism: Rattus norvegicus
Source: Gene Ontology annotations
Aspect: biological process
Evidence codes: IDA direct assay; IEA electronic annotation; IMP mutant phenotype; ISO sequence orthology

Any process that stops, prevents, or reduces the frequency, rate or extent of neural precursor cell proliferation.

Genes annotated directly (11):
- Il1b (interleukin 1 beta): involved in, IDA PMID:22270046
- Kdm2b (lysine demethylase 2B): involved in, ISO
- Lims1 (LIM zinc finger domain containing 1): acts upstream of or within, ISO | involved in, IEA
- Slc16a2 (solute carrier family 16 member 2): acts upstream of, ISO
- Lims2 (LIM zinc finger domain containing 2): acts upstream of or within, ISO | involved in, IEA
- Spint2 (serine peptidase inhibitor, Kunitz type, 2): involved in, IMP PMID:23409135
- Pde9a (phosphodiesterase 9A): involved in, IMP PMID:31821840
- Appl2 (adaptor protein, phosphotyrosine interacting with PH domain and leucine zipper 2): involved in, IEA; ISO
- Ccr5 (C-C motif chemokine receptor 5): involved in, IMP PMID:20940264
- Spint1 (serine peptidase inhibitor, Kunitz type 1): involved in, IMP PMID:23409135
- Shoc2 (SHOC2 leucine-rich repeat scaffold protein): involved in, IMP PMID:21732489

Genes annotated directly: acts upstream of or within, ISO (5):
- Ilk (integrin-linked kinase)
- Nr2e1 (nuclear receptor subfamily 2, group E, member 1)
- Gata2 (GATA binding protein 2)
- Btg2 (BTG anti-proliferation factor 2)
- Pax6 (paired box 6)

Further genes annotated to more specific terms (17):
Bdnf Cd24 Cend1 Cntf Cntfr Ctnna1 Gdpd2 Kctd11 Mir137 Nf1 Ptn Sirt2 Slc6a4 Tgfb1 Tp53 Vax1 Wnt5a

Identifier: GO:2000178
Parent terms: is a negative regulation of cell population proliferation; is a regulation of neural precursor cell proliferation
Regulates: negatively regulates neural precursor cell proliferation
Child terms with annotated genes: negative regulation of neuroblast proliferation (10); negative regulation of cerebellar granule cell precursor proliferation (2); negative regulation of oligodendrocyte progenitor proliferation (4); negative regulation of cell proliferation in midbrain (1)
